Organism: Homo sapiens
Source: Enrichr library ClinVar 2025
Set type: genes associated with a disease
Resource: https://www.ncbi.nlm.nih.gov/clinvar/

Genes (18):
- COL4A3 (collagen type IV alpha 3 chain)
- FREM1 (FRAS1 related extracellular matrix 1)
- ZNF423 (zinc finger protein 423)
- FN1 (fibronectin 1)
- CUBN (cubilin)
- ACTN4 (actinin alpha 4)
- INF2 (inverted formin 2)
- CFHR1 (complement factor H related 1)
- COL4A4 (collagen type IV alpha 4 chain)
- NPHS2 (NPHS2 stomatin family member, podocin)
- STK39 (serine/threonine kinase 39)
- APOA1 (apolipoprotein A1)
- TBX18 (T-box transcription factor 18)
- DSTYK (dual serine/threonine and tyrosine protein kinase)
- MKS1 (MKS transition zone complex subunit 1)
- ARHGDIA (Rho GDP dissociation inhibitor alpha)
- CFI (complement factor I)
- AXDND1 (axonemal dynein light chain domain containing 1)

Gene list: CHRONIC KIDNEY DISEASE
